Organism: Mus musculus
Source: Enrichr library MGI Mammalian Phenotype Level 4 2024
Set type: genes associated with a phenotype
Resource: http://www.informatics.jax.org/

Genes (38):
Actn4, Alx1, Arid1a, Atp11a, Brd1, Brd2, Cert1, Chtop, Cirsr, Col4a2, Crim1, Cyp11a1, Ehbp1l1, Fzd5, Gli3, H13, Hesx1, Hmgxb3, Mitf, MORC2, Mybphl, Nsun2, Pax6, Phc1, Polb,
Rax, Prrc2b, Psph, Rab23, Rpgrip1l, Rpl24, Setd5, Sh3pxd2a, Shh, Ssr2, Traf6, Trim45, Vsx2

Gene set: Abnormal Optic Cup Morphology MP:0004269
